Disease: Charcot-Marie-Tooth disease axonal type 2T
Species: Homo sapiens
Database: Alliance of Genome Resources disease annotations
Description: A Charcot-Marie-Tooth disease type 2 that has material basis in homozygous or compound heterozygous mutation in the MME gene on chromosome 3q25.
Identifier: DOID:0110160
Synonyms: AR-CMT2T; Charcot-Marie-Tooth disease, axonal, autosomal recessive, type 2T; CHARCOT-MARIE-TOOTH DISEASE TYPE 2T; CHARCOT-MARIE-TOOTH NEUROPATHY, TYPE 2T; CMT2T; MME-RELATED AUTOSOMAL DOMINANT CHARCOT MARIE TOOTH DISEASE TYPE 2
Parent terms: is a Charcot-Marie-Tooth disease type 2; is a autosomal dominant disease; is a autosomal recessive disease
Evidence codes: IAGP association of genotype and phenotype

Associated genes (1):
- MME (membrane metalloendopeptidase): implicated, IAGP
